Transcription factor: ZNF282 (zinc finger protein 282)
Species: Homo sapiens
Database: ChEA3 tissue library, circulatory
Content: genes co-expressed with the factor in samples of this tissue

Co-expressed genes (300):
ZNF205, RNF31, ZNF768, XAB2, PEX10, EDC4, ATXN7L3, HSF1, INTS5, RNF40, ARMC5, ESS2, DGKZ, FLII, FBXL19, ETNK2, SCRIB, IRF2BP1, DEAF1, ZNF653, FAAP100, ZNF512B, BCAR1, TOP3B, TPRN,
PRKAR1B, DAPK3, GALE, PNPLA6, CPSF1, WDR24, RITA1, PWWP2B, ZNF775, TMEM102, LRSAM1, DNM2, PPP1R26, RGS19, TAF6L, CDC34, CARD10, MED16, ZNF74, RBM10, INTS1, TBC1D22A, LRRC14, CACTIN, TAB1,
ZNF581, UBTD1, RABEP2, STRN4, TSC2, SPINDOC, POLRMT, SMG5, ZNF524, MTCH1, DNAAF5, ZFYVE19, UNC45A, REPIN1, CORO1B, ZBTB42, UCKL1, MEN1, FZR1, MAPK12, NADK, GTF2F1, PIAS4, NFKBIL1, BORCS6,
HGS, NELFB, ELAC2, ANAPC2, PPP1R37, DHX34, CTB-50L17.10, STK25, GRK2, GAS2L1, SIPA1, PKN1, BAG6, LLGL1, TRIM28, TRIM47, ZBTB17, ZNF598, MICALL1, GPS1, REXO4, SLX9, MAP2K2, HTRA2, APBB1,
GFER, DCAF15, BAHD1, BRPF1, CPTP, DHX30, ZNF574, OVCA2, INPP5K, TBC1D9B, GTPBP6, ZNF696, AKAP8L, LEMD2, PATZ1, GIT1, PGAP6, BTBD2, GORASP1, HS1BP3, CHMP6, TRMT1, MBD3, VPS37D, CTDP1,
FPGS, TBKBP1, MAF1, MVB12A, GTF2H4, ZNF687, MTA1, PPP4C, CDC37, PLEKHM2, OGFOD2, STK11, ELMO3, TRABD, NPLOC4, ST3GAL3, ZNF76, KIF1C, SLC45A3, STARD3, TCEA2, MOV10, COQ9, TARBP2, ARRDC1,
ST6GALNAC4, USP19, TAOK2, RPUSD1, ZNF446, CCDC85B, FNDC11, AXIN1, ZNF672, SSBP4, CSNK1G2, TYK2, KEAP1, DNAJC5, IP6K1, E2F4, ZFTRAF1, RAB11FIP3, ESRRA, SELENOO, TMEM250, RBM38, NDOR1, RAC3, UPF1,
KIAA2013, SENP3, TNIP2, PAOX, PEX14, SLC4A2, EXOC7, WDR18, VARS2, THEM6, SART1, CYTH2, FBXL14, TCF3, E4F1, HACL2, MEPCE, CAPN15, DDX54, UBE2J2, ZNF787, SLC9A5, SHARPIN, PRXL2B, INPP5E,
XKR8, SGTA, PPCDC, TOR4A, TPGS1, TSNARE1, ZNF628, ATG4B, TBCD, RNF123, TMEM115, MTG1, MRPL38, TBL3, BBC3, FSD1, RNPEPL1, RGL2, EPHA2, XRCC1, ACTG1, EEF2, BRF1, TRAF7, CEP131,
ADAM15, SMARCD2, GALK1, CLPP, MPST, NECTIN2, MCAT, BCR, GET4, DNAJB12, COL18A1, MAP3K11, ENKD1, METTL25B, BCAT2, FBXO10, CCDC71, NUBP2, EGLN2, ZNF316, CACFD1, VILL, ZBTB48, LTB4R2, B3GALT6,
ZNHIT2, RAB35, DUS3L, DBNDD1, ZNF79, INPPL1, ADCK2, AGAP3, RBM42, CLCN7, ZNF646, HDAC10, PLD2, SND1, PKN3, MOB2, TEPSIN, ZNF837, BOK, VAV2, MACROD1, PYCR2, RHBDD3, CAPN10, ZC3H7B,
NEURL4, FRAT1, TBC1D10B, BTBD6, APH1A, TBC1D13, FCSK, NTHL1, ZBTB49, MAPK11, THAP4, ZC3H3, INTS11, INTS15, FSCN1, COMT, CCDC106, MED24, HDAC7, ABHD17A, SH3GL1, SIRT6, EGFL7, ZBTB45, PSMD3
